# ZHX3

Organism: Homo sapiens
Source: Harmonizome dataset Pathway Commons Protein-Protein Interactions
Set type: interacting protein
Association: protein-protein associations from low-throughput or high-throughput protein-protein interaction data
Measurement: association by data aggregation

zinc fingers and homeoboxes 3. This gene encodes a member of the zinc fingers and homeoboxes (ZHX) gene family. The encoded protein contains two C2H2-type zinc fingers and five homeodomains and forms a dimer with itself or with zinc fingers and homeoboxes family member 1. In the nucleus, the dimerized protein interacts with the A subunit of the ubiquitous transcription factor nuclear factor-Y and may function as a transcriptional repressor. [provided by RefSeq, Jul 2008] (NCBI Entrez Gene Database, 23051)

Genes (79):
WIZ, CHRAC1, HDAC2, SMARCB1, TTF2, MTA3, UBP1, NFIA, BRD7, NAV3, MDM2, THYN1, ZZZ3, TFAP4, NR2F1, RAN, ZBTB7A, NLK, ZBTB7B, TOPBP1, PARP2, MBD2, SMARCE1, EHMT1, YEATS2,
MDC1, DNTTIP1, S100A8, POLE2, SP1, CLOCK, HMGB3, APEX1, NGEF, VRK1, GTF2I, ZHX1, USF2, PPP6R3, SIN3B, UHRF2, EHMT2, CABIN1, ZNF335, RAD50, NR2F6, NFIC, CTBP1, TFCP2, SAP130,
SP3, NR2F2, TFCP2L1, INO80E, BRCA1, DDX39B, NFATC2, ARID1A, TERF2, CTCF, MIDEAS, HPF1, MTCL3, PCNA, ESRRA, HDAC1, PRDM16, TERF2IP, ARID2, ZNF462, ZHX2, HMGB1, SMARCC2, BTAF1, PKNOX1,
CKAP5, NFYA, ATXN1, HMGB2

Link: http://www.ncbi.nlm.nih.gov/gene/23051
